Organism: Rattus norvegicus
Source: Reactome, Enrichment Map gene sets
Note: members projected from human orthologs

Genes (4):
Alox5 Gpx4 Hpgd Lta4h

Pathway: Biosynthesis of D-series resolvins
Identifier: R-RNO-9018676.1
